Set: MP_INCREASED_RENAL_GLOMERULAR_FILTRATION_RATE
Species: Mus musculus
Database: MSigDB 2026.2.Mm, Mammalian Phenotype Ontology
Description: greater than the normal volume of water filtered out of the plasma through glomerular capillary walls into the Bowman's capsule per unit time
Exact source: MP:0005527

Members (8):
- Umod (uromodulin)
- Slc4a5 (solute carrier family 4, sodium bicarbonate cotransporter, member 5)
- Cybb (cytochrome b-245, beta polypeptide)
- Ermp1 (endoplasmic reticulum metallopeptidase 1)
- Ptgs1 (prostaglandin-endoperoxide synthase 1)
- Mas1 (MAS1 proto-oncogene, G protein-coupled receptor)
- Ins2 (insulin II)
- Parp1 (poly (ADP-ribose) polymerase family, member 1)
